microRNA set: GO0030018 z disc
Species: Rattus norvegicus
Database: miEAA, miRWalk GO mature

microRNAs (4):
rno-miR-1-3p rno-miR-122-5p rno-miR-328a-3p rno-miR-499-5p
